Endodermal progenitor cell, Peribiliary gland, Ampullary Cancer
Mus musculus, CellMarker 2.0

Papers: Axin2 + PeriBiliary cell Glands in the Periampullary Region Generate Biliary cell Epithelial Stem Cells That Give Rise to Ampullary Carcinoma. Gastroenterology 2021 (PMID 33465373)
Tissue: Peribiliary gland
Condition: Ampullary Cancer

Marker genes (1):
- Sox9 (SRY (sex determining region Y)-box 9): experiment (PMID 33465373)
